Organism: Homo sapiens
Source: Rat Genome Database disease ontology annotations
Evidence codes: EXP inferred from experiment; IAGP association of genotype and phenotype

Genes annotated directly (1):
- AP1S1 (adaptor related protein complex 1 subunit sigma 1): EXP from CTD PMID:23423674; IAGP from OMIM; IAGP from ClinVar PMID:16199547; 5 more

Disease: MEDNIK syndrome
A syndrome characterized by mental retardation, enteropathy, deafness, peripheral neuropathy, ichthyosis, and keratoderma. It is cause by homozygous mutation in the AP1S1 gene on chromosome 7q22.
Identifier: DOID:0060483
Synonyms: AP1S1-RELATED CONDITION; EKV3; erythrokeratodermia variabilis 3; erythrokeratodermia variabilis, Kamouraska type; impaired intellectual development, enteropathy, deafness, peripheral neuropathy, ichthyosis, and keratoderma; MEDNIK
Parent terms: is a erythrokeratodermia variabilis; is a syndrome
